# Proteolysis general: serine

Organism: Caenorhabditis elegans
Source: WormCat

Genes (34):
- dpf-7 (Dipeptidyl Peptidase Four (IV) family)
- spcs-1 (Signal peptidase complex subunit 1)
- lido-17 (Lon proteolytic domain-containing protein)
- F22E12.1 (BPTI/Kunitz inhibitor domain-containing protein)
- dpf-4 (Peptidase S9 prolyl oligopeptidase catalytic domain-containing protein)
- B0222.5 (BPTI/Kunitz inhibitor domain-containing protein)
- dpf-2 (Dipeptidyl peptidase family member 2)
- C26B9.5 (Serine protease K12H4.7)
- dpf-1 (Dipeptidyl peptidase family member 1)
- F56F10.1 (Putative serine protease F56F10.1)
- kpc-1 (Furin-like protease kpc-1)
- piit-1 (BPTI/Kunitz inhibitor domain-containing protein)
- try-3 (Peptidase S1 domain-containing protein)
- pcp-3 (Peptidase S28)
- C54D10.10 (BPTI/Kunitz inhibitor domain-containing protein)
- F19C7.2 (Serine protease K12H4.7)
- try-14 (Peptidase S1 domain-containing protein)
- K12H4.7 (Putative serine protease K12H4.7)
- F46F5.5 (Lon proteolytic domain-containing protein)
- bli-4 (Endoprotease bli-4)
- T21D12.7 (BPTI/Kunitz inhibitor domain-containing protein)
- pcp-4 (Prolyl Carboxy Peptidase like)
- try-5 (Trypsin-like protease try-5)
- F30H5.3 (BPTI/Kunitz inhibitor domain-containing protein)
- aex-5 (Endoprotease aex-5)
- dpf-3 (Dipeptidyl Peptidase Four (IV) family)
- tag-290 (BPTI/Kunitz inhibitor domain-containing protein)
- F19C7.4 (Serine protease K12H4.7)
- F19B2.7 (Lon proteolytic domain-containing protein)
- try-4 (Peptidase S1 domain-containing protein)
- try-10 (Peptidase S1 domain-containing protein)
- try-9 (Peptidase S1 domain-containing protein)
- F28E10.5 (pseudo)
- dpf-6 (Dipeptidyl peptidase family member 6)
